Organism: Xenopus laevis
Source: Gene Ontology annotations
Aspect: biological process
Evidence codes: IDA direct assay; IEA electronic annotation; ISS sequence or structural similarity

Genes annotated directly (4):
- crip1.L (cysteine-rich protein 1 (intestinal) L homeolog): acts upstream of or within, ISS
- crip1.S (cysteine-rich protein 1 (intestinal) S homeolog): acts upstream of or within, ISS
- grin1.L (glutamate ionotropic receptor NMDA type subunit 1 L homeolog): acts upstream of or within, IDA PMID:28232581
- grin2a.L (glutamate receptor, ionotropic, N-methyl D-aspartate 2A L homeolog): acts upstream of or within, IDA PMID:28232581; IEA

Genes annotated directly: acts upstream of or within, IEA (6):
grin2b.S, grin2c.L, hvcn1.L, grin2b.L, grin2a.S, hvcn1.S

GO term: response to zinc ion
Any process that results in a change in state or activity of a cell or an organism (in terms of movement, secretion, enzyme production, gene expression, etc.) as a result of a zinc ion stimulus.
Identifier: GO:0010043
Synonyms: response to zinc
Parent terms: is a response to metal ion
Child terms with annotated genes: cellular response to zinc ion (1)
